Gene list: Abnormal Cochlea Morphology
Species: Homo sapiens
Database: Harmonizome dataset DisGeNET Gene-Disease Associations
Description: any structural anomaly of the spiral-shaped bony canal in the inner ear containing the hair cells that transduce sound (Mammalian Phenotype Ontology, MP_0000031)
Link: https://www.disgenet.org/browser/0/1/0/C4025858
Set type: disease
Association: gene-disease associations curated from genetic association studies
Measurement: genetic association by data aggregation from genome-wide association and other genetic association studies

Genes (15):
- ARSG (arylsulfatase G)
- CDH23 (cadherin related 23)
- CEP78 (centrosomal protein 78)
- CIB2 (calcium and integrin binding family member 2)
- CLRN1 (clarin 1)
- COG4 (component of oligomeric golgi complex 4)
- HARS1 (histidyl-tRNA synthetase 1)
- MYO7A (myosin VIIA)
- NDP (norrin cystine knot growth factor NDP)
- PCDH15 (protocadherin related 15)
- POU3F4 (POU class 3 homeobox 4)
- SETBP1 (SET binding protein 1)
- TIMM8A (translocase of inner mitochondrial membrane 8A)
- USH1C (USH1 protein network component harmonin)
- USH1G (USH1 protein network component sans)
